COX16 (Saccharomyces cerevisiae): relations recorded in curated interaction databases

COX16 interacts with CCR4 (BioGRID) [PMID 29158339]; COX4 (BioGRID) [PMID 23864706]; NAB2 (BioGRID) [PMID 19840948].